Disease: Takenouchi-Kosaki Syndrome
Species: Homo sapiens
Database: Rat Genome Database disease ontology annotations
Identifier: DOID:9006962
Synonyms: CDC42-RELATED CONDITION; macrothrombocytopenia and mental retardation syndrome; MACROTHROMBOCYTOPENIA-LYMPHEDEMA-DEVELOPMENTAL DELAY-FACIAL DYSMORPHISM-CAMPTODACTYLY SYNDROME; TKS
Parent terms: is a intellectual disability; is a thrombocytopenia; is a syndrome
Evidence codes: IAGP association of genotype and phenotype

Genes annotated directly (1):
- CDC42 (cell division cycle 42): IAGP from ClinVar; IAGP from OMIM; IAGP from ClinVar PMID:25741868; 1 more
